LAMP5 (Homo sapiens): relations recorded in curated interaction databases

LAMP5 interacts with ABHD2 (BioGRID) [PMID 33961781]; AGTRAP (BioGRID) [PMID 33961781]; C8orf33 (BioGRID) [PMID 33961781]; LMBRD2 (BioGRID) [PMID 33961781]; LTB4R2 (IntAct/BioGRID) [PMID 28298427]; MBOAT2 (BioGRID) [PMID 33961781]; SMPD2 (BioGRID) [PMID 33961781]; TMEM186 (BioGRID) [PMID 33961781]; TRIM67 (BioGRID) [PMID 36215168].